Organism: Candida albicans SC5314
Source: Gene Ontology annotations
Aspect: biological process
Evidence codes: IEA electronic annotation

Genes annotated directly (1):
- RCK2 (serine/threonine protein kinase): acts upstream of or within, IEA

Further genes annotated to more specific terms (1):
- SHA3 (putative serine/threonine protein kinase)

GO term: negative regulation of protein localization to nucleus
Any process that stops, prevents or reduces the frequency, rate or extent of protein localization to nucleus.
Identifier: GO:1900181
Synonyms: down regulation of protein localisation to nucleus; down regulation of protein localization in cell nucleus; down regulation of protein localization in nucleus; down regulation of protein localization to nucleus; down-regulation of protein localisation to nucleus; down-regulation of protein localization in cell nucleus
Parent terms: is a regulation of protein localization to nucleus; is a negative regulation of protein localization
Regulates: negatively regulates protein localization to nucleus
Child terms with annotated genes: negative regulation of protein import into nucleus (1)
